Organism: Homo sapiens
Source: DisGeNET, all sources
Class: Neoplastic Process

Score below 0.1, mostly text-mined (13):
- BRAF (B-Raf proto-oncogene, serine/threonine kinase)
- TP53 (tumor protein p53)
- BUB1 (BUB1 mitotic checkpoint serine/threonine kinase)
- IDH1 (isocitrate dehydrogenase (NADP(+)) 1)
- IDH2 (isocitrate dehydrogenase (NADP(+)) 2)
- MGMT (O-6-methylguanine-DNA methyltransferase)
- POLE (DNA polymerase epsilon, catalytic subunit)
- PTEN (phosphatase and tensin homolog)
- SOD1 (superoxide dismutase 1)
- AURKB (aurora kinase B)
- OLIG2 (oligodendrocyte transcription factor 2)
- SETD2 (SET domain containing 2, histone lysine methyltransferase)
- LOC110806263

Disease: Adult Giant Cell Glioblastoma
UMLS: C1541316
